Organism: Canis lupus familiaris
Source: Gene Ontology annotations
Aspect: molecular function
Evidence codes: IEA electronic annotation

Genes annotated directly (1):
- FADS1: enables, IEA

GO term: omega-6 fatty acid desaturase activity
Catalysis of the introduction of an omega-6 double bond into the fatty acid hydrocarbon chain.
Identifier: GO:0045485
Parent terms: is a oxidoreductase activity, acting on paired donors, with incorporation or reduction of molecular oxygen
